Organism: Homo sapiens
Source: GenCC gene-disease validity submissions

Genes (1):
- CNNM2 (cyclin and CBS domain divalent metal cation transport mediator 2): strong (autosomal dominant, Labcorp Genetics (formerly Invitae)) PMID:21397062 PMID:24699222

Disease: renal hypomagnesemia 6
Identifier: MONDO:0013480
